# Adult Burkitt Leukemia

Organism: Homo sapiens
Source: DisGeNET, all sources
Class: Neoplastic Process

Score below 0.1, mostly text-mined (10):
MYC, ABL1, CASP1, MS4A1, CD34, IGH, KMT2A, MTTP, CES2, KRT20

UMLS: C0279591
